GO term: SLIK (SAGA-like) complex
Species: Homo sapiens
Database: Gene Ontology annotations
Description: A SAGA-type histone acetyltransferase complex that contains a smaller form of Spt7 (lacking the SPT8 binding region) than the fungal SAGA complex, and consequently lacks Spt8. The complex is involved in the yeast retrograde response pathway, which is important for gene expression changes during mitochondrial dysfunction.
Identifier: GO:0046695
Synonyms: SAGA (alt) complex; SALSA complex; SLIK/SALSA complex
Parent terms: is a SAGA-type complex
Aspect: cellular component
Evidence codes: IEA electronic annotation

Genes annotated directly (2):
- TAF6L (TATA-box binding protein associated factor 6 like): part of, IEA
- TAF6 (TATA-box binding protein associated factor 6): part of, IEA
